microRNA set: cytosol
Species: Homo sapiens
Database: miEAA, miRPathDB GO Cellular component mature

microRNAs (133):
hsa-let-7a-5p, hsa-let-7b-5p, hsa-miR-1-3p, hsa-miR-100-5p, hsa-miR-101-3p, hsa-miR-103a-3p, hsa-miR-106a-5p, hsa-miR-106b-5p, hsa-miR-107, hsa-miR-10a-5p, hsa-miR-1184, hsa-miR-1226-3p, hsa-miR-124-3p, hsa-miR-125a-5p, hsa-miR-125b-5p, hsa-miR-126-3p, hsa-miR-1296-5p, hsa-miR-1301-3p, hsa-miR-130a-3p, hsa-miR-130b-3p, hsa-miR-132-3p, hsa-miR-133b, hsa-miR-138-5p, hsa-miR-139-5p, hsa-miR-142-3p,
hsa-miR-142-5p, hsa-miR-145-5p, hsa-miR-146a-5p, hsa-miR-148a-3p, hsa-miR-149-5p, hsa-miR-152-3p, hsa-miR-155-5p, hsa-miR-15a-5p, hsa-miR-15b-5p, hsa-miR-16-5p, hsa-miR-17-3p, hsa-miR-17-5p, hsa-miR-181b-5p, hsa-miR-182-5p, hsa-miR-183-5p, hsa-miR-186-5p, hsa-miR-18a-3p, hsa-miR-18a-5p, hsa-miR-193b-3p, hsa-miR-195-5p, hsa-miR-19a-3p, hsa-miR-19b-3p, hsa-miR-200a-3p, hsa-miR-200b-3p, hsa-miR-200c-3p,
hsa-miR-203a-3p, hsa-miR-205-5p, hsa-miR-20a-5p, hsa-miR-20b-5p, hsa-miR-21-5p, hsa-miR-215-5p, hsa-miR-218-5p, hsa-miR-22-3p, hsa-miR-221-3p, hsa-miR-222-3p, hsa-miR-23b-3p, hsa-miR-26a-5p, hsa-miR-27a-3p, hsa-miR-296-3p, hsa-miR-301a-3p, hsa-miR-301b-3p, hsa-miR-30a-5p, hsa-miR-30b-5p, hsa-miR-30c-5p, hsa-miR-30d-5p, hsa-miR-30e-5p, hsa-miR-31-3p, hsa-miR-31-5p, hsa-miR-3120-3p, hsa-miR-3148,
hsa-miR-3200-3p, hsa-miR-324-3p, hsa-miR-324-5p, hsa-miR-328-3p, hsa-miR-331-3p, hsa-miR-33a-5p, hsa-miR-342-5p, hsa-miR-34a-5p, hsa-miR-3617-5p, hsa-miR-365a-3p, hsa-miR-3662, hsa-miR-378a-3p, hsa-miR-382-5p, hsa-miR-411-3p, hsa-miR-423-3p, hsa-miR-424-5p, hsa-miR-425-5p, hsa-miR-4282, hsa-miR-429, hsa-miR-4295, hsa-miR-4310, hsa-miR-4468, hsa-miR-484, hsa-miR-493-3p, hsa-miR-497-5p,
hsa-miR-503-5p, hsa-miR-518c-3p, hsa-miR-519a-3p, hsa-miR-519d-3p, hsa-miR-541-5p, hsa-miR-548e-5p, hsa-miR-550a-3p, hsa-miR-582-5p, hsa-miR-615-3p, hsa-miR-641, hsa-miR-646, hsa-miR-651-3p, hsa-miR-652-3p, hsa-miR-6732-5p, hsa-miR-6838-5p, hsa-miR-6878-5p, hsa-miR-7-1-3p, hsa-miR-7-2-3p, hsa-miR-7157-5p, hsa-miR-744-5p, hsa-miR-877-3p, hsa-miR-877-5p, hsa-miR-92a-1-5p, hsa-miR-92a-3p, hsa-miR-92b-3p,
hsa-miR-92b-5p, hsa-miR-93-3p, hsa-miR-93-5p, hsa-miR-935, hsa-miR-96-5p, hsa-miR-99a-5p, hsa-miR-99b-3p, hsa-miR-99b-5p
